# endothelial tube morphogenesis

Organism: Rattus norvegicus
Source: Gene Ontology annotations
Aspect: biological process
Evidence codes: IEA electronic annotation; IMP mutant phenotype; ISO sequence orthology; ISS sequence or structural similarity

The process in which the anatomical structures of a tube are generated and organized from an endothelium. Endothelium refers to the layer of cells lining blood vessels, lymphatics, the heart, and serous cavities, and is derived from bone marrow or mesoderm. Corneal endothelium is a special case, derived from neural crest cells.

Genes annotated directly (5):
- Ccm2 (CCM2 scaffold protein): acts upstream of or within, ISO
- Ctnnb1 (catenin beta 1): involved in, ISS; ISO
- Cxcr4 (C-X-C motif chemokine receptor 4): involved in, IMP PMID:24955809
- Kdr (kinase insert domain receptor): involved in, IMP PMID:25942475
- Rhob (ras homolog family member B): involved in, IEA

Genes annotated directly: involved in, ISO (4):
- Acvrl1 (activin A receptor like type 1)
- Bsg (basigin)
- Csnk2b (casein kinase 2 beta)
- Mir21 (microRNA 21)

Further genes annotated to more specific terms (7):
- Dll4 (delta like canonical Notch ligand 4)
- Ehf (ets homologous factor)
- Nos3 (nitric oxide synthase 3)
- Rbpj (recombination signal binding protein for immunoglobulin kappa J region)
- Rhoa (ras homolog family member A)
- Spry1 (sprouty RTK signaling antagonist 1)
- Stard13 (StAR-related lipid transfer domain containing 13)

Identifier: GO:0061154
Parent terms: is a morphogenesis of an endothelium; is a epithelial tube morphogenesis
Child terms with annotated genes: blood vessel lumenization (2); endothelial tube lumen extension (2); endothelial tube formation (3)
